hereditary papillary renal cell carcinoma
Homo sapiens, GenCC gene-disease validity submissions

Identifier: MONDO:0003789

Genes (1):
- MET (MET proto-oncogene, receptor tyrosine kinase): definitive (autosomal dominant, Ambry Genetics); strong (autosomal dominant, Labcorp Genetics (formerly Invitae)) PMID:8662889 PMID:9140397; definitive (autosomal dominant, G2P) PMID:9140397 PMID:9563489
